Organism: Homo sapiens
Source: Harmonizome dataset GO Biological Process Annotations 2015
Set type: biological process

Genes (7):
- RAB8B (RAB8B, member RAS oncogene family)
- ABCD1 (ATP binding cassette subfamily D member 1)
- PEX5 (peroxisomal biogenesis factor 5)
- PEX16 (peroxisomal biogenesis factor 16)
- PEX19 (peroxisomal biogenesis factor 19)
- PEX26 (peroxisomal biogenesis factor 26)
- PEX3 (peroxisomal biogenesis factor 3)

Set: peroxisomal membrane transport
The directed movement of substances to, from or across the peroxisomal membrane. (Gene Ontology, GO_0015919)
Link: http://amigo.geneontology.org/amigo/term/GO:0015919
